# white matter

Organism: Mus musculus
Source: Alliance of Genome Resources curated wild-type expression
Aspect: anatomical structure
Further genes annotated only to more specific terms: 371

Genes expressed here (8):
- Cntn2 (contactin 2): (TS21, immunohistochemistry) PMID:35727300; (TS27, immunohistochemistry) PMID:11044395
- Dcc (DCC netrin 1 receptor): (TS27, immunohistochemistry) PMID:11044395
- Gaa (glucosidase, alpha, acid): (TS28, RNA in situ) PMID:10233847
- L1cam (L1 cell adhesion molecule): (TS27, immunohistochemistry) PMID:11044395
- Ntn1 (netrin 1): (TS22, RNA in situ) PMID:22360971
- Qsox1 (quiescin Q6 sulfhydryl oxidase 1): (TS24, immunohistochemistry) PMID:18034316; (TS21, immunohistochemistry) PMID:18034316
- Sema4d (sema domain, immunoglobulin domain (Ig), transmembrane domain (TM) and short cytoplasmic domain, (semaphorin) 4D): (TS28, immunohistochemistry) PMID:14534257
- Sh3gl1 (SH3-domain GRB2-like 1): (TS28, RNA in situ) PMID:10816441

Identifier: EMAPA:35927
Parent terms: part of central nervous system
Child terms with annotated genes: brain white matter (337); spinal cord white matter (102); nerve fiber tract (28)
